Delta24(24-1) sterol reductase activity
Macaca mulatta, Gene Ontology annotations

Catalysis of the reaction: ergosterol + NADP+ = ergosta-5,7,22,24(24(1))-tetraen-3beta-ol + H+ + NADPH.

Identifier: GO:0000246
Synonyms: D24(24-1)-sterol reductase activity; sterol delta-24(28) methylene reductase activity; sterol delta-24(28) reductase activity
Parent terms: is a oxidoreductase activity, acting on the CH-CH group of donors, NAD or NADP as acceptor
Aspect: molecular function
Evidence codes: IBA biological aspect of ancestor; IEA electronic annotation

Genes annotated directly (1):
- DHCR24 (24-dehydrocholesterol reductase): enables, IBA; IEA
